Organism: Homo sapiens
Source: DisGeNET, all sources
Class: Neoplastic Process

Score 0.1 to 0.3 (10):
AKT1, BMPR1A, CDKN1A, CDKN1B, CDKN2B, CDKN2C, FGFR1, MEN1, PIK3CA, PTEN

Disease: Subcutaneous lipoma
UMLS: C1403035
